abnormal intestine goblet cell morphology
Rattus norvegicus, Rat Genome Database, Mammalian Phenotype annotations

any structural anomaly of the glandular simple columnar epithelial cell found in the mucosal lining of the small and large intestine, whose primary function is to secrete gel-forming mucins, the major components of mucus; the goblet cell is a highly polarized unicellular exocrine gland with the nucleus and other organelles concentrated at the base of the cell; the remainder of the cell's cytoplasm is occupied by membrane-bound secretory granules containing mucin; the goblet shape is due to the mucus laden granules in the apical part expanding, causing that part of the cell to balloon; the apical plasma membrane projects microvilli to give an increased surface area for secretion

Identifier: MP:0003449
Parent terms: is a abnormal cell morphology; is a abnormal intestinal mucosa morphology

Genes whose perturbation gives this phenotype (1):
- Cplx1 (complexin 1): PMID:31875236
